12393420-Table1
Homo sapiens, Harmonizome dataset GeneSigDB Published Gene Signatures

Study: PMID:12393420
Link: http://genesigdb.org/genesigdb/signaturedetail.jsp?signatureId=12393420-Table1
Set type: PubMedID
Association: gene-PubMedID associations by PubMedID of publication reporting gene signature
Measurement: association by data aggregation

Genes (52):
- ABCA4 (ATP binding cassette subfamily A member 4)
- ACACB (acetyl-CoA carboxylase beta)
- ACSL3 (acyl-CoA synthetase long chain family member 3)
- CACTIN (cactin, spliceosome C complex subunit)
- CASP7 (caspase 7)
- CCT4 (chaperonin containing TCP1 subunit 4)
- CHRNB4 (cholinergic receptor nicotinic beta 4 subunit)
- CMC4 (C-X9-C motif containing 4)
- COPS5 (COP9 signalosome subunit 5)
- CORO1A (coronin 1A)
- DLGAP4 (DLG associated protein 4)
- DPF2 (double PHD fingers 2)
- EIF2S1 (eukaryotic translation initiation factor 2 subunit alpha)
- EPB41L1 (erythrocyte membrane protein band 4.1 like 1)
- ETV4 (ETS variant transcription factor 4)
- FERMT2 (FERM domain containing kindlin 2)
- FOS (Fos proto-oncogene, AP-1 transcription factor subunit)
- GAA (alpha glucosidase)
- GATA2 (GATA binding protein 2)
- GDPD5 (glycerophosphodiester phosphodiesterase domain containing 5)
- GFRA2 (GDNF family receptor alpha 2)
- GJB3 (gap junction protein beta 3)
- GPX1P1 (glutathione peroxidase pseudogene 1)
- IK (IK cytokine)
- ITGAE (integrin subunit alpha E)
- JUND (JunD proto-oncogene, AP-1 transcription factor subunit)
- KIF21B (kinesin family member 21B)
- KRT4 (keratin 4)
- LGALS8 (galectin 8)
- LIMK2 (LIM domain kinase 2)
- LYPD1 (LY6/PLAUR domain containing 1)
- MDN1 (midasin AAA ATPase 1)
- MLXIP (MLX interacting protein)
- MTOR (mechanistic target of rapamycin kinase)
- NUP205 (nucleoporin 205)
- NUP88 (nucleoporin 88)
- ODF1 (outer dense fiber of sperm tails 1)
- PIK3C3 (phosphatidylinositol 3-kinase catalytic subunit type 3)
- PSMC1 (proteasome 26S subunit, ATPase 1)
- RASSF2 (Ras association domain family member 2)
- RRAGD (Ras related GTP binding D)
- SFTPD (surfactant protein D)
- SPRY1 (sprouty RTK signaling antagonist 1)
- TCAP (titin-cap)
- TMEM131 (transmembrane protein 131)
- TOR1A (torsin family 1 member A)
- TTTY2 (testis expressed transcript, Y-linked 2)
- U2AF2 (U2 small nuclear RNA auxiliary factor 2)
- USP13 (ubiquitin specific peptidase 13)
- VAV2 (vav guanine nucleotide exchange factor 2)
- VPS45 (vacuolar protein sorting 45 homolog)
- ZYX (zyxin)
